NONMMUG007633
Mus musculus, miEAA, NPInter mature

microRNAs (3):
mmu-miR-1192, mmu-miR-30b-5p, mmu-miR-335-5p
